# mmu-miR-136-5p

Organism: Mus musculus
Source: DIANA-TarBase v9

Targets supported by HITS-CLIP (218):
Abca8b, Abhd13, Abl1, Abtb2, AC115631.1, Acad11, Acat1, Aco1, Acsm1, Actn1, Adam10, Adgra2, Ahsg, Aldh1a1, Amt, Angptl4, Appbp2, Arap2, Arcn1, Arhgap12, Arhgdia, Arhgef7, Atl3, Atrn, Atxn7l3b,
Bag4, Bcl9l, Bkgd, Bmpr2, Brd2, C8b, C9, Camta2, Cbfb, Cbln1, Cd302, Cd36, Ces1g, Cfh, Chp1, Clcn2, Clip1, Cluh, Copz1, Cps1, Cpt1a, Csk, Ctnnd1, Ctsl, Cyp27a1,
Cyp3a13, Dcaf5, Dcaf7, Dctn4, Ddb1, Ddn, Dele1, Dhrs7l, Dnmbp, Enah, Ep300, Errfi1, Etnk2, Ezh2, Fabp1, Fam114a1, Fam135a, Fam20b, Fat1, Fbxw7, Fchsd2, Fdft1, Fgg, Fnbp1l, Fndc3a,
Foxk2, Foxo1, Foxo3, Fth1, Gclm, Gcn1, Gnas, Gpld1, Gria2, H13, Hdlbp, Hectd1, Hnrnpm, Hnrnpul1, Hspa5, Hspg2, Idh3b, Igf1, Igsf9, Itih1, Kbtbd2, Kif1b, Klhl12, Klhl8, Kras,
Lipt2, Lpin2, Lrba, Lrp1, Lta4h, Macf1, Maged1, Magi2, Manba, Map3k1, Mdk, Med12, Mia2, Mrps18c, Mtfr1, Mtif2, Myh9, Nadk, Nars1, Nbas, Nbea, Nckap1, Ndfip1, Nfe2l1, Nipsnap2,
Nkiras1, Nr2c1, Nr2f2, Nub1, Oxct1, Pafah1b1, Pank3, Pcx, Phactr1, Phka2, Pi4ka, Ppp2ca, Ppp2r2a, Prkd3, Prox1, Prpf8, Prrc2a, Pum1, Qdpr, Rab1a, Rabac1, Raly, Rasal2, Rbm19, Rela,
Rest, Retsat, Rnf111, Rnf139, Rnf144b, Rnpepl1, Rrp12, S100a10, Sec14l2, Sec14l4, Sec61a1, Septin3, Septin7, Serpinc1, Sfxn2, Shprh, Slc16a12, Slc25a39, Slmap, Slx4, Smarca2, Smchd1, Smg1, Spag9, Spint2,
Spock2, Srsf2, Sub1, Surf1, Surf4, Syn1, Taco1, Tars1, Tax1bp1, Tbc1d9b, Tbkbp1, Tcf12, Tesk1, Thoc7, Tiparp, Tlk1, Tnfrsf23, Tnpo1, Tns3, Tom1l1, Tom1l2, Tpcn1, Trappc1, Ttc3, Ttpa,
Tubb4a, Uhmk1, Upp2, Usp7, Usp9x, Virma, Wapl, Wdr20, Wnk1, Xiap, Xkr6, Yap1, Yipf4, Zbtb33, Zbtb39, Zeb2, Zfhx4, Zfp281

Targets supported by Other (1):
Rtl1
